Organism: Mus musculus
Source: Gene Ontology annotations
Aspect: molecular function
Evidence codes: IBA biological aspect of ancestor; IEA electronic annotation; ISO sequence orthology

Genes annotated directly (1):
- Slc35b4 (solute carrier family 35, member B4): enables, IBA; IEA; ISO; ISO PMID:15911612

GO term: UDP-xylose transmembrane transporter activity
Enables the transfer of UDP-xylose from one side of a membrane to the other. UDP-xylose is a substance composed of xylose in glycosidic linkage with uridine diphosphate.
Identifier: GO:0005464
Parent terms: is a pyrimidine nucleotide-sugar transmembrane transporter activity
